polytene chromosome
Bos taurus, Gene Ontology annotations

A type of chromosome in a polyploid cell, formed when multiple copies of homologous chromosomes are aligned side by side to give a giant chromosome in which distinct chromosome bands are readily visible.

Identifier: GO:0005700
Parent terms: is a chromosome
Aspect: cellular component
Evidence codes: IBA biological aspect of ancestor

Genes annotated directly (1):
- KMT5A (lysine methyltransferase 5A): is active in, IBA
